MEF2D (myocyte enhancer factor 2D)
Homo sapiens, ChEA3, ARCHS4 co-expression library

Content: the 300 genes whose expression follows the factor's most closely across public RNA-seq samples

Co-expressed genes (300):
CIC PPP1R9B GRK2 FBRS EHBP1L1 KLF13 ARHGEF2 LENG8 MYO18A KCNAB2 RAPGEF1 ZNF865 PPP6R1 DGKZ PRKACA MAPK8IP3 SF1 WDTC1 TLE5 PLEKHM2 KMT2D MLLT6 PTK2B ATXN7L3 DENND4B
REXO1 MYO9B MAPKAPK2 MINK1 FOSL2 PRR12 PIP5K1C SRRM2 PPP1R12C SUN2 MCL1 ZMIZ2 IQSEC1 SBF1 PER1 NCOR2 FMNL1 CAMTA2 MAP7D1 TMEM259 MKNK2 INPPL1 DNM2 KLF16 TGFB1
SKI KDM2A TYK2 CRTC2 PRRC2A TNK2 PPP3R1 ANAPC2 SYNPO CLASRP PBX2 STAT6 CBX7 ZBTB7B TTC7A FBRSL1 ELF4 NFE2L1 SNRNP70 CTDNEP1 PITPNM1 HNRNPUL1 KMT2B PNPLA6 CLCN7
FAM53B ARHGEF1 SMCR8 PPTC7 TLN1 ARAP1 PI4KA SUPT6H ARHGAP4 ABHD17A PACS1 CSNK1G2 ERF ABR PTPN23 SCAF1 SH3BP5L PKN1 GNAI2 BTBD2 TNRC18 UPF1 PKD1P1 SYMPK NEURL4
SIRPA CHMP4B ULK1 SRCAP RAB35 MICAL1 PPP1R18 MAFK SBNO2 BAG6 MARK2 NBEAL2 ATXN2L NOP9 USP19 EML3 SH3BP1 GSK3A RXRA HDAC5 CSK PARVG TAOK2 GIT1 ATP6V0C
NRROS DNAJB2 ATN1 ARF3 RARA ZBTB47 GMIP GRINA PPP1R16B EFHD2 MAN2B1 INTS1 UBALD2 ARHGDIA DENND3 ZYX MFN2 TRIM8 GAS7 ADD1 POM121 SEC16A PKD1 RNF44 TFE3
ZER1 ZSWIM8 ATP2A2 MPRIP TPCN1 RPS6KA4 MSN FAM78A DCAF15 PLCB2 OGDH CHD3 NFIC MYH9 U2AF2 ZC3H7B TOM1L2 GAK CPSF7 MIB2 SREBF2 PCNX3 AKNA CALM3 KDM5C
XAB2 GNB1 ZBTB4 HNRNPUL2 CLSTN1 NUCB1 MYADM RELT DGKD KCNC3 FBXO41 JADE2 MADD WDR81 DNAJC5 CAMKK2 DVL1 MYO15B CACNB1 CYTH1 ARHGAP30 MED13L SF3A1 SZRD1 CHPF2
ENGASE STK10 OGFR MAN2A2 MLLT1 MBD6 ZFAND3 ARL8A ARHGAP45 PRKCSH MID1IP1 TCIRG1 BCL9L CCDC88B MAFG LRCH4 DOCK2 SETD1B OBSCN ZMIZ1 STAC3 NFIX ANXA11 SF3A2 ZDHHC8
HDAC10 CSNK1D RIN3 ARHGEF11 UBTF DOT1L MED25 GIGYF1 IQSEC2 WAS SYNGAP1 ASB2 ANXA6 JUND TBC1D9B CAPN15 PRKCD SMAP2 RAVER1 ZNF710 MAP3K11 DLG4 ACIN1 CLSTN3 ESRRA
GLYR1 MAP3K3 SEPTIN9 FLII RAB5C SART1 FHL3 HCFC1 ADGRE5 LRP10 SPEG HDAC7 MED15 NOP53 CLUH ARHGEF18 SETD1A WBP2 REPIN1 KIF1C RERE MOB3A ZNF598 NUP210 MGRN1
KIAA0930 SMG5 ITPK1 CAPNS1 JPH2 UBALD1 COX6A2 VASP GRK6 CARMIL2 ACAP3 PPAN-P2RY11 MYO1G SRF SIPA1 CCDC69 KLHL38 LASP1 KIFC2 TSPOAP1 ITGB2 ANKRD52 TCAP MYBPC2 TESK1
